Organism: Homo sapiens
Source: miEAA, miRTarBase mature

microRNAs (111):
hsa-let-7e-5p hsa-miR-103a-3p hsa-miR-106a-5p hsa-miR-106b-5p hsa-miR-107 hsa-miR-1183 hsa-miR-122-5p hsa-miR-1304-3p hsa-miR-130a-3p hsa-miR-130b-3p hsa-miR-140-3p hsa-miR-141-5p hsa-miR-143-5p hsa-miR-15a-5p hsa-miR-15b-5p hsa-miR-16-5p hsa-miR-17-5p hsa-miR-1915-3p hsa-miR-192-5p hsa-miR-193b-3p hsa-miR-195-5p hsa-miR-19a-3p hsa-miR-19b-3p hsa-miR-204-5p hsa-miR-208a-5p
hsa-miR-208b-5p hsa-miR-20a-5p hsa-miR-20b-5p hsa-miR-211-5p hsa-miR-215-3p hsa-miR-215-5p hsa-miR-221-3p hsa-miR-2278 hsa-miR-24-1-5p hsa-miR-24-2-5p hsa-miR-26b-5p hsa-miR-301a-3p hsa-miR-301b-3p hsa-miR-302c-5p hsa-miR-3119 hsa-miR-3135b hsa-miR-3137 hsa-miR-3155a hsa-miR-3155b hsa-miR-3651 hsa-miR-3652 hsa-miR-3657 hsa-miR-3658 hsa-miR-3662 hsa-miR-3666
hsa-miR-382-3p hsa-miR-421 hsa-miR-424-5p hsa-miR-4295 hsa-miR-4310 hsa-miR-4430 hsa-miR-4468 hsa-miR-4503 hsa-miR-454-3p hsa-miR-4669 hsa-miR-4695-3p hsa-miR-4726-3p hsa-miR-4755-5p hsa-miR-4772-3p hsa-miR-4775 hsa-miR-484 hsa-miR-497-5p hsa-miR-5001-3p hsa-miR-5006-3p hsa-miR-500b-3p hsa-miR-504-3p hsa-miR-518a-5p hsa-miR-519a-3p hsa-miR-519b-3p hsa-miR-519c-3p
hsa-miR-519d-3p hsa-miR-520g-3p hsa-miR-520h hsa-miR-526b-3p hsa-miR-527 hsa-miR-552-5p hsa-miR-556-5p hsa-miR-564 hsa-miR-5683 hsa-miR-5693 hsa-miR-5698 hsa-miR-576-3p hsa-miR-590-3p hsa-miR-623 hsa-miR-6499-3p hsa-miR-6501-3p hsa-miR-6507-5p hsa-miR-6736-3p hsa-miR-6764-5p hsa-miR-6773-3p hsa-miR-6778-3p hsa-miR-6787-3p hsa-miR-6791-3p hsa-miR-6829-3p hsa-miR-6836-3p
hsa-miR-6838-5p hsa-miR-6840-3p hsa-miR-6879-3p hsa-miR-6890-3p hsa-miR-7157-5p hsa-miR-7158-5p hsa-miR-7159-3p hsa-miR-891a-3p hsa-miR-892a hsa-miR-93-5p hsa-miR-943

microRNA set: RACGAP1
